engulfment of target by autophagosome
Rattus norvegicus, Gene Ontology annotations

The membrane invagination process by which an autophagosomal membrane surrounds an object that will be degraded by macroautophagy.

Identifier: GO:0061736
Parent terms: is a membrane invagination; part of autophagosome assembly
Aspect: biological process
Evidence codes: IEA electronic annotation; ISO sequence orthology

Genes annotated directly (1):
- Smurf1 (SMAD specific E3 ubiquitin protein ligase 1): involved in, IEA; ISO
